CXCL12-activated CXCR4 signaling pathway (GO:0038160)
Mus musculus, miEAA, GO Annotations indirect mature

microRNAs (13):
- mmu-miR-155-5p
- mmu-miR-6970-3p
- mmu-miR-467f
- mmu-miR-654-3p
- mmu-miR-466f-3p
- mmu-miR-150-5p
- mmu-miR-669c-3p
- mmu-miR-881-3p
- mmu-miR-7007-3p
- mmu-miR-3470a
- mmu-miR-9-5p
- mmu-miR-466q
- mmu-miR-34a-5p
